glutamate-gated receptor activity
Homo sapiens, Harmonizome dataset GO Molecular Function Annotations 2025

Link: http://amigo.geneontology.org/amigo/term/GO:0004970
Set type: molecular function
Association: gene-molecular function associations from curated gene annotations
Measurement: association by literature curation

Genes (17):
GRIN3B GRIN2B GRIN2A GRIK5 GRIK1 GRIN2C GRIA4 GRIA3 GPRIN1 GRIN2D GRIN3A GRIK3 GRID2 GRIA1 GRID1 GRIA2 GRIK4
